Organism: Homo sapiens
Source: Harmonizome dataset Allen Brain Atlas Adult Human Brain Tissue Gene Expression Profiles
Set type: tissue
Association: gene-tissue associations by differential expression of gene across tissues
Measurement: gene expression by microarray

High expression (151):
OR1N2, DUXAP10, TCL1A, OVOL3, MUCL1, PRDM15, SKIDA1, RBM15B, OR2L13, HDGFL3, LINC02076, TNNI2, PIK3R1, IQGAP3, AHSG, TPX2, GGA3, FFAR3, FTCD, SPATC1, ASAP1-IT1, TCERG1L, PP12613, SPC24, HBE1,
RHCG, DUX4L15, THEMIS, METTL21A, REXO4, R3HDM2, FBXO10, KCNA6, ADNP2, GRM2, SATB1, EHD2, LCE5A, RNF38, PFN3, SPRY4, ADRA2B, PLXNA1, SH2D1B, C1QL4, HECW1, GRHL1, HRK, PCDHB11, LINC00261,
AKR1E2, EVL, PRCC, LASP1, ZNF239, ARHGAP26, ZNF71, OTOGL, LSP1, ANAPC1P1, FGFR1OP2, DEFA5, STARD13, ADTRP, EML6, NRXN1, RPTOR, TBR1, SSBP3, GOPC, SYN1, HDIP1, ZNF511, SPATA31C1, IPO5,
GLT1D1, NRSN2, PTPN14, CYP21A2, HIVEP1, TNFRSF4, ISLR, SYNPO2, OSTN, PIP4K2B, CA13, TMOD2, HIF1AN, VPS39, TMEM183A, PCDH1, RFPL3S, LOC646548, MED9, KCNB2, CELSR2, CCDC158, KLHL29, PPFIA2, CYTH3,
TRAF6, NNT, STX1B, ARHGAP25, LY6D, RAP2A, REP15, DUSP7, DIRAS2, UBQLNL, YLPM1, KRT17, KPLCE, BRAF, SLC22A10, GDI1, TPK1, TPRX1, PIK3CD, ATP6V0A1, HERC1, CHIT1, NOS1AP, CDK1, GNB1,
PCDHB16, TRAF3, NRSN1, CD47, FERRY3, TMEM244, PABPC4, PKD2L1, LINC00923, GK3, RCSD1, NIPAL2, ARHGAP39, PIP5K1A, TRABD2A, OR2M1P, BRD4, PCDHB14, CALHM1, GPR20, PCDHB9, CYP2F1, RMI2, JAKMIP3, FAM27E5,
PRR34

Low expression (354):
OR4A15, LILRB3, FAM3B, CYP3A43, KCNJ13, KLHL6, RETNLB, SCTR, TLR10, LYZL1, AOAH, FCRL5, PSMA2, MAP1LC3C, MORC1, FBXO15, IL20RB, AK8, TFAMP1, GZMH, NLRP6, CHIA, LRRN4CL, OR7C2, TMEM129,
POTEI, CATSPER4, TRIP13, SLC16A11, MMP24, DUS3L, HLA-DQB2, TIGD6, CDPF1, CUBN, SLC16A4, TAL2, SCN11A, DND1P1, CDIPTOSP, FSD2, AADACL3, FBXW8, NATD1, OR2B2, IPO4, PHETA2, CD14, KRTAP2-1, NYNRIN,
EBI3, C1QTNF9B, TBX6, IGSF10, MSLNL, OR8B12, TRIM64EP, PCED1A, DND1, PSMD9, OR8B3, RAB27A, ZNF677, SYK, RNASEH2A, LAPTM5, CNMD, OR5A1, HCAR1, CLN3, PHF1, TMEM41A, MFRP, CNPPD1, TGFA,
ABRAXAS1, DIS3L, SLC4A5, METTL4, FUCA1, OR1D2, IZUMO2, LOC100287525, MOV10, KCNJ5, TMPRSS3, CEACAM1, LOC644135, CKS1B, CLEC4A, PCK1, ABCA7, SMAD5-AS1, SERHL, OR6X1, DPP3, DPH5, PMAIP1, OR2C1, GPC3,
TAF6L, HLA-DMB, ALOX5, PRXL2C, PARD6G, CCL19, OR13A1, NXF5, GASK1A, EPPK1, CMTM7, CORO1B, TAP2, FAAP24, CLRN2, STGC3, ORC3, TMC8, TMEM50B, ECSCR, FOLR2, OTOP2, STXBP3, BTG1, LINC02381,
RASSF10, OR5B21, NLRP4, GGT2P, CD74, PRM1, FMO3, BTF3, MMP14, CATSPERT, MAD2L2, DOLK, MYADM, LOC100130100, DEFB121, CFAP47, ZNF561, BTBD18, CD163, LSMEM2, BST1, OR6K2, ETFBKMT, ALG8, PLP2,
TCL6, DNAH3, PSMB1, FGF6, ARIH2OS, ANKRD20A7P, TBX19, HLA-DRB3, FAM238B, HOXB3, FRMPD3, HLA-DOA, CYP24A1, G6PC1, RPP38, PSMD10, PDZK1, MPZL3, TFG, LGALS14, NSUN7, CRADD, ANKRD44, RIOK2, TMEM80,
MAGEA12, UBE2E1, CXorf38, RARS2, HLA-DRA, APLNR, C15orf62, ERICH6, TIMP4, RTRAF, CPT2, CYTH4, FGL2, MMEL1, UVSSA, KRT39, XIST, ZNF705D, USP3, IL10RB, LSR, ANGPTL7, TRIP10, TRAPPC4, PCSK9,
MRPL13, PSMG4, TAS2R1, ZSCAN30, SPMIP4, PLIN1, COMMD6, ARHGAP27, ALG5, LHFPL7, LOC338667, LOC728673, KIR3DL3, ASB12, SLC43A1, H2AC25, LSM7, HLA-DRB5, MYRFL, ANGPT2, TTLL9, HRCT1, ZNF611, CARD6, SNIP1,
UFD1, LCK, HSBP1, RBM3, CCDC61, GJA10, ITGB2, SWI5, IGDCC4, SSUH2, TMCO4, PIGM, TTC27, OSTC, PCDHGA4, WASHC5, PROP1, SEC22B, PPP1R18, GPR150, MTMR3, MAN2B1, ALG14, VEGFD, B3GNT5,
VSIG4, DLEU1, LYVE1, CYP2D7, CHMP4C, CCDC13, C2orf15, GCNT2, TXNIP, HSPA6, TP53, SLC36A2, SLC27A3, LINC00615, HLA-C, FERMT3, GPNMB, CARMIL3, GK5, ELF1, NEMP2, DDO, ORAI2, ASCC2, ZMYM1,
SYVN1, PIGW, SELENOS, TELO2, TMEM31, MANF, COL3A1, GEMIN8P4, XKR8, EIF5AL1, LOC100130938, CCDC196, GAB3, ZNF430, CYBB, CYSLTR1, ATAD3C, IL31, ARHGEF15, CPA4, ZNF142, CDC25A, JKAMP, ZC3HC1, B3GALT4,
WDR83OS, PTPN21, IL17A, COPE, OR1E2, LAPTM4A, HLA-DPB1, OR6C65, ADGRF1, PDE6D, TBC1D2B, EMC7, TAAR8, MS4A6E, TTC4, LINC00442, LILRB4, UPB1, AP5S1, MICB, LCE4A, RNF187, RIT1, ANAPC16, SPG21,
BCS1L, HEBP1, KRTAP4-2, EEF1G, CLCA1, H6PD, TGIF2, BPHL, TRAPPC2L, HOXD8, ANKFN1, TIMMDC1, NXF2, RFLNA, DRICH1, RPL23AP82, ZNF474, ZFPL1, EXOSC7, DENND2C, C19orf38, SBDSP1, JAML, TNPO1, RAB9BP1,
PLCG2, SSR4, MIXL1, DUSP13B

Set: precuneus, right, inferior lateral bank of gyrus
